Organism: Homo sapiens
Source: Harmonizome dataset Pathway Commons Protein-Protein Interactions
Set type: interacting protein
Association: protein-protein associations from low-throughput or high-throughput protein-protein interaction data
Measurement: association by data aggregation

Genes (2):
IL16, KCNIP1

Set: KCND1
potassium channel, voltage gated Shal related subfamily D, member 1. This gene encodes a multipass membrane protein that comprises the pore subunit of the voltage-gated A-type potassium channel, which functions in the repolarization of membrane action potentials. Activity of voltage-gated potassium channels is important in a number of physiological processes, among them the regulation of neurotransmitter release, heart rate, insulin secretion, and smooth muscle contraction. [provided by RefSeq, Aug 2013] (NCBI Entrez Gene Database, 3750)
Link: http://www.ncbi.nlm.nih.gov/gene/3750
